Organism: Mus musculus
Source: Mouse Genome Informatics, Mammalian Phenotype annotations of single-gene genotypes

Genes whose perturbation gives this phenotype (2):
- Nr3c1 (nuclear receptor subfamily 3, group C, member 1): Nr3c1<tm1Gsc>/Nr3c1<tm1Gsc> PMID:7628695
- Timp3 (tissue inhibitor of metalloproteinase 3): Timp3<tm1Rkho>/Timp3<tm1Rkho> PMID:14499643

Further genes annotated to more specific terms (5):
- Bag6 (BCL2-associated athanogene 6)
- Celsr1 (cadherin, EGF LAG seven-pass G-type receptor 1)
- Lox (lysyl oxidase)
- Nfib (nuclear factor I/B)
- Vangl2 (VANGL planar cell polarity 2)

Phenotype: abnormal branching involved in terminal bronchiole morphogenesis
anomaly in the process in which the branched structure of the terminal bronchioles are generated and organized
Identifier: MP:0011031
Parent terms: is a abnormal terminal bronchiole morphology; is a abnormal branching involved in lung morphogenesis
Child terms with annotated genes: impaired branching involved in terminal bronchiole morphogenesis (5)
